# TSFM

Organism: Homo sapiens
Source: miEAA, miRTarBase mature

microRNAs (4):
- hsa-miR-331-3p
- hsa-miR-877-3p
- hsa-miR-26b-5p
- hsa-miR-25-3p
